Organism: Rattus norvegicus
Source: miEAA, miRWalk GO mature

microRNAs (10):
rno-miR-30b-5p, rno-miR-1-3p, rno-miR-16-5p, rno-miR-15b-5p, rno-miR-30a-5p, rno-miR-30c-5p, rno-miR-145-5p, rno-miR-30d-5p, rno-miR-21-5p, rno-miR-30e-5p

microRNA set: GO0050790 regulation of catalytic activity
